Organism: Mus musculus
Source: Enrichr library Allen Brain Atlas
Set type: genes expressed above or below the brain average in a brain structure
Resource: http://www.brain-map.org/

Up-regulated or higher (301):
Idi1 Stbd1 Dbh Phf1 Gadd45gip1 Ovgp1 Fignl1 Cygb Nup205 Apln Dock11 Chrnb3 Spr Rcan3 Scamp1 Bcam Nme2 Osgin2 Calcb Nsd2 Atic Plxna1 LOC101928991 Nsdhl Bcap31
Mcam Nfatc2 Larp4 Ptger2 Alg2 Gne Fyttd1 Lrrc24 Lims1 Taf5 Il12a Mab21l1 Nenf KIAA1024L Rgs17 Mogs Adamts2 Usp8 Six6 Kcnj1 Mto1 Mospd2 Rac3 Slc18a3 Tuft1
Mrpl33 Tspan6 Enpp4 Pcyox1l Ngfr Usp14 Paip2b Tsen15 Polr2m Gsdme Rraga Slc30a9 Ncam1 Rab33b Gtse1 En1 Trappc4 Cxxc4 Aqp2 Lhfpl1 Pard3b Iqcb1 Sec23a Mnx1 Agap1
Prkn Rbm17 Hnf4g Slc29a2 Igf1 Fastkd1 ZNF449 Neurod4 Sytl1 RPS4Y1 Fen1 Bnc2 Cbfb Plekhn1 Gnpnat1 Atp11a Jag2 Sod1 Drd5 Cd151 Dnaaf10 Nxph4 Sc5d S100a9 Eea1
Rtkn2 Cfl2 Leng1 Kcnk18 Slc6a2 Cpne1 Ddc Ifit2 Tecta Cetn2 Grp Srpra Mrpl41 Hsdl1 Plpp4 Alg10 Tmem86b C21ORF2 Pfdn4 Pcyt1a Egflam Gal Nhlh2 Edn1 Rlim
Slc7a7 Gsdmd Amn1 Ttc9c Zfp689 Acadl Galnt12 Chst8 Cldn23 Wwox CLCA4 Heatr5a Rps20 Lsm5 Msn Prkar2a Scgb3a1 Sec24b Panx1 Mrpl10 Thsd7b Rrp15 Ttc23l Kank4 Tnks
Maoa Lpcat3 Slc7a5 Sncg Sp1 Oprm1 Abt1 C8ORF82 Tmem19 Nod1 Fchsd2 Lrsam1 Tmco6 Tmem117 Rps18 Mrgpre Dcaf15 Aspscr1 Ostf1 Pdcd6ip Eif3f Tmem8b Smarcal1 Wnt2 Ehd4
Tspan12 Pafah1b3 Naglu Noc3l Scrt2 Tnfsf14 Ppp2r2d Igsf10 Sem1 Sfxn4 Hcfc1r1 Usp9x Fancm Pgm1 Dennd1b Mmp13 Crebl2 Amigo3 C3ORF14 Cdh22 Fgfr1 Lrrtm2 Mecp2 Spsb2 Aida
Scml4 S100a13 Mettl16 Glra2 Eef1e1 Dnttip1 C5ORF15 Ccdc61 Il2ra Ppm1j Ubr1 Rbms3 Ankk1 Bean1 Ugt1a6a Slc10a4 S1pr3 Lpcat2 Ccna2 Reg3a Btbd2 AKR1C3 Hcrtr1 Npas1 Sall1
Gpc5 Sdf2 Degs1 Lilrb4a Gnai2 Trim36 Hectd3 Spaca3 Upp2 Prdx1 Usp6nl E4f1 S100a10 Slc18a2 Vegfd Pcbd1 Ppil3 Usp34 Rpgrip1l Coro2a Alkbh6 Angptl3 Calcr Dgcr2 KIAA0430
Unc5cl Ptov1 Acly Coxfa4l2 Tmx3 Pdcl3 Fgd1 Ppef1 Arl10 Ube2u Lrat Igsf5 Cpne3 Klk14 Lrrc58 Cacybp Ltf Asb4 Rhbdd3 Zcchc2 Klhl38 P2ry13 Slc35e3 Rpa2 Pcdhgc4
Itga8 Crygn Smad9 Ubd Eya3 Papss1 Hpse Camsap1 Slc9d1 Yipf2 Scrib Tacr1 Col14a1 Ghrl Clcn6 Idh1 Peg10 Irx4 Pcgf5 Aktip Cdv3 RNF113A Ubfd1 Septin2 Dtwd2
Rars1

Down-regulated or lower (300):
Zcchc9, Taar6, Timp1, Dpm3, Or8d4, Maml3, Tmprss11d, Casp7, Zdhhc12, Tcl1, Wbp2nl, Mtfr1, Tmed6, Jund, Rpp40, Gngt1, Rmnd1, Ikzf4, C3ORF52, Asb6, Wipf1, Hgfac, Cimap1c, Col22a1, Vsig10l,
Gpat2, Gbp7, Alg3, TAS2R40, Lyg1, Amn, Fasl, Mpg, Rab27a, Mfsd2b, Serpinb11, Zscan20, Cpa1, Prss45, Gask1b, Vps16, Tmem79, Senp1, Lrrc40, Acot8, Rfc4, Kcnh6, Tdg, Il34, Llgl2,
Tex28, Itih1, Smtn, Myom3, Slc44a4, Lrr1, Trpc7, Rbbp8, Slc25a32, Ciao3, Cinp, Cfb, Fbxo6, Fam162b, Psmb8, Svbp, Gprasp3, Cd320, Arx, Slc6a19, Plpp2, Adcy4, Dytn, Plek2, Gpr15,
Riok1, Mical2, Tnfaip8l1, Terb1, Epsti1, Tmem89, Parp9, Dctpp1, C2, CYP3A5, Dnase2a, Bnip2, Mfap2, Zfp786, Dmbt1, Crp, Reg3g, Rnf40, Ascl2, Wfdc5, Islr2, Dhfr, Cldn19, Ppef2, Napepld, Lpar5,
Dph3, Zfp354a, Zbtb8b, Chac2, Dennd10, Wdr86, Shmt1, Sectm1b, Myod1, Hk3, Uqcrq, Tent5d, Slc14a2, Xrcc4, Npm3, Gp6, Cnot8, Mmp21, Rad51ap1, Alx1, Cyyr1, Zfpl1, Eps8l2, Cnga1, Fmo1,
Crip1, Chst9, Angpt2, Mettl22, Pou4f3, Slc16a5, Ticam1, Tmem185b, Eddm3b, Ankrd34a, Epcam, Nup133, Gemin4, Atp8b3, Tap2, Plek, Tagln2, Mb, Tmem119, Mogat2, Vangl1, Cybb, Dera, LOC101929327, Cdc14b,
Med6, Trip13, Prelid2, Acvr1c, Cryz, Smc4, ZNF616, Derl2, Gpr33, OR11L1, Sec63, Prss41, Gdf2, Smyd1, Krt1, Isx, Fjx1, Ptpn7, Srpk3, C11ORF24, Pkp4, Surf6, Hacd4, Pla2g4f, Marchf1,
C10ORF11, Enpp3, Spmap2l, Plscr1, Ap4m1, Scube3, Igfbp6, Peli1, Ucma, Taf7l, Tmprss11f, Usp42, Tsga13, Bspry, Gpx8, Alppl2, Zdhhc23, Olah, Mybpc2, Mbl2, Cxcl13, Rhobtb2, Ulbp1, Rmnd5b, OR4C45,
Mgat1, Tlr6, Crabp2, Nxph2, Arr3, Slc47a1, Vps54, UGT2B10, Ucp2, Med7, Polr3f, Ninj2, Krt84, C12ORF73, Mpzl3, Il2rb, Zswim3, Dcxr, Ifit1bl2, Gfpt2, Il18, Tktl2, Crabp1, Farp2, Otud6a,
Zfp865, Rbpjl, Nsun6, Tnfsf18, Phf7, Xkr8, Gda, Or51f2, ZNF613, Mei1, Col19a1, Hoxa7, Ercc8, Cyb5r2, Mkrn1, Ung, Mefv, C1QTNF9B, Nemp1, Cst11, C21ORF62, Krtcap3, C9ORF40, Alg9, Anxa13,
OR2T8, Cwf19l1, Nop16, Trib3, Tas2r146-ps1, Nars2, Dpt, Syt5, KIAA1751, DEFB116, Slc44a3, Mpzl2, Nt5c, Spic, Vkorc1, Elp4, Tpd52l1, Izumo1r, Prkca, Tram2, Masp2, C10ORF82, Naa20, Clec4g, Gcat,
Bpifb4, Arsk, C10ORF62, Rcc1l, Inmt, Anpep, Klhl3, Xrcc2, Twf2, Slc66a1, Rnf185, Sh3yl1, Lair1, Habp2, Pkn2, Prrc1, Gin1, Fcgr2b, Cldn6, Scgb3a2, Tnfaip2, OR1L6, Rnf2, Prpf40b

Gene list: Parabrachial nucleus, medial division, medial medial part
